Organism: Caenorhabditis elegans
Source: Gene Ontology annotations
Aspect: biological process
Evidence codes: IBA biological aspect of ancestor; IMP mutant phenotype

Genes annotated directly (1):
- ima-3 (Importin subunit alpha-3): involved in, IMP (has input cebp-1) PMID:31417366; IBA

Genes annotated directly: involved in, IBA (5):
npp-19, F53B2.5, npp-1, ima-1, ima-2

GO term: NLS-bearing protein import into nucleus
The directed movement of a protein bearing a nuclear localization signal (NLS) from the cytoplasm into the nucleus, across the nuclear envelope.
Identifier: GO:0006607
Synonyms: NLS-bearing substrate import into cell nucleus; NLS-bearing substrate import into nucleus; NLS-bearing substrate transport from cytoplasm to nucleus; NLS-bearing substrate-nucleus import
Parent terms: is a protein import into nucleus
